Set: aa-861 CTD 00001735
Species: Homo sapiens
Database: Enrichr library DSigDB
Set type: genes related to a drug: targets, kinase assay hits, perturbation signatures and literature links
Resource: http://tanlab.ucdenver.edu/DSigDB/DSigDBv1.0/

Genes (29):
MPHOSPH8 AR GAPDH CACNA1H ALOX5 ALDH1A1 CYP1A2 VDR CBX1 GLS RELA NFE2L2 TNFRSF10B TDP1 ATXN2 MAPT ESR1 KDM4A CYP2C9 CYP2D6 CYP2C19 KCNK3 RGS4 CYP3A4 EHMT2
AHR BAZ2B HSD11B2 PPARG
